# atrial cardiac muscle tissue development

Organism: Homo sapiens
Source: Harmonizome dataset GO Biological Process Annotations 2025
Set type: biological process
Association: gene-biological process associations from curated gene annotations
Measurement: association by literature curation

Genes (13):
- HCN4 (hyperpolarization activated cyclic nucleotide gated potassium channel 4)
- BMP4 (bone morphogenetic protein 4)
- SHOX2 (SHOX homeobox 2)
- TBX5 (T-box transcription factor 5)
- MYH6 (myosin heavy chain 6)
- BMP10 (bone morphogenetic protein 10)
- NOG (noggin)
- CACNA1G (calcium voltage-gated channel subunit alpha1 G)
- PROX1 (prospero homeobox 1)
- ENG (endoglin)
- GJB6 (gap junction protein beta 6)
- TBX18 (T-box transcription factor 18)
- NKX2-5 (NK2 homeobox 5)

Link: http://amigo.geneontology.org/amigo/term/GO:0003228
